Gene set: Acute Anaemia
Species: Homo sapiens
Database: Harmonizome dataset DisGeNET Gene-Disease Associations
Link: https://www.disgenet.org/browser/0/1/0/C0740985
Set type: disease
Association: gene-disease associations curated from genetic association studies
Measurement: genetic association by data aggregation from genome-wide association and other genetic association studies

Genes (17):
- ABO (ABO, alpha 1-3-N-acetylgalactosaminyltransferase and alpha 1-3-galactosyltransferase)
- ALB (albumin)
- CBLIF (cobalamin binding intrinsic factor)
- CD47 (CD47 molecule)
- EPO (erythropoietin)
- GAS6 (growth arrest specific 6)
- KRT7 (keratin 7)
- MIF (macrophage migration inhibitory factor)
- MT3 (metallothionein 3)
- NOS1 (nitric oxide synthase 1)
- NOS2 (nitric oxide synthase 2)
- PRKAA1 (protein kinase AMP-activated catalytic subunit alpha 1)
- PRKAA2 (protein kinase AMP-activated catalytic subunit alpha 2)
- PRKAB1 (protein kinase AMP-activated non-catalytic subunit beta 1)
- SCLY (selenocysteine lyase)
- STK11 (serine/threonine kinase 11)
- TAL1 (TAL bHLH transcription factor 1, erythroid differentiation factor)
